microRNA set: ubiquitin-like protein transferase activity (GO:0019787)
Species: Mus musculus
Database: miEAA, GO Annotations indirect mature

microRNAs (8):
mmu-miR-3473c, mmu-miR-455-3p, mmu-miR-883b-3p, mmu-miR-883a-5p, mmu-miR-136-5p, mmu-miR-883a-3p, mmu-miR-223-3p, mmu-miR-541-5p
